# Attenuated FAP

Organism: Homo sapiens
Source: Enrichr library Rare Diseases GeneRIF ARCHS4 Predictions
Set type: genes associated with a disease
Resource: https://www.ncbi.nlm.nih.gov/gene/about-generif

Genes (200):
DNMT3B, SLC25A12, ALPK3, SYPL2, ACTN3, KLHL38, PPP1R3A, MYBPC1, TCAP, TRIM54, RPL7P3, ZBTB44, FXR1, ASB5, CASQ1, PSIP1, SLC16A1, ADSS1, SKIL, PRKAG3, ACTA1, MB, G3BP1, LRRC2, APOBEC2,
MYPN, TNNT1, AASS, PFKFB1, MYLK2, OBSCN, KLHL40, POU5F1, BAMBI, SMTNL2, LRRC39, MDN1, PRKAA2, TMEM52, C13orf42, MYH2, CAVIN4, CMYA5, TXLNB, L1TD1, FHIP1A, PPP2R3A, ZSCAN10, XRCC5, AGL,
SMCO1, AMPD1, NPM1, HSP90AB1, KBTBD12, MYOT, ZNF121, MYL1, XIRP2, SINHCAF, ABRA, PGM1, NR6A1, MYBPC2, JADE1, LRRN1, ANKRD39, LRP6, SMTNL1, TNNI2, SGCA, MYOZ1, LMOD2, SUCLA2, HELLS,
RIF1, NEB, RP11-240B13.2, ENO3, CA3, USO1, CALML6, ZYG11B, AK4, DHRS7C, DPPA4, C10orf71, GULP1, TET1, POLR3G, CLCN1, SEMA6A, NT5C1A, DDIT4L, ATP2A1, SCN4A, ABCE1, GNAT3, HOMER1, ART3,
SLC7A3, VRTN, VGLL2, SNRPN, ABHD12B, ART1, DNMT3A, LRRC14B, PRDM14, CACNA2D1, TRIM71, NAE1, TRDN, TMOD4, NRAP, CH17-472G23.4, PPP1R3C, NASP, UGP2, CKM, MYADML2, CNMD, PYGM, SLC39A10, RP11-766F14.2,
ASB10, CRIPTO3, FBP2, MYOZ3, UCP3, TERF1, COQ8A, CACNG1, TNNT3, MYF6, PGAM2, ZMYM2, DUSP29, LDHB, EPHA1, PAICS, LIN28A, HHLA1, ATL2, ANOS1, PDLIM3, PFKM, IDH1, SALL2, PLPP7,
SLN, UBE2G1, USP44, SEPHS1, ENAH, RYR1, CD24, CAND2, CACNA1S, TNNC2, ASB11, ASB2, PEBP4, SH3BGR, TMEM38A, CSE1L, ZNF510, PERM1, ZFP42, CRIPTO, APELA, NANOG, LRRC20, TTN, PANK1,
PHC1, CXADR, AC090945.1, IPO5, PHKA1, KLHL41, HJV, PPDPFL, DUSP13B, FITM1, FHL3, CAP2, HSPD1, PSAT1, YIPF7, NLGN4X, ANKRD23, STAC3, ABLIM2, COX6A2, MSS51, USP13, DCP2, RPL3L, JPH1
